cellular heat acclimation
Arabidopsis thaliana, Gene Ontology annotations

Any process that increases heat tolerance of a cell in response to high temperatures.

Identifier: GO:0070370
Synonyms: cellular thermotolerance
Parent terms: is a heat acclimation; is a cellular response to heat
Aspect: biological process
Evidence codes: IBA biological aspect of ancestor; IEA electronic annotation; IEP expression pattern; IMP mutant phenotype

Genes annotated directly (11):
- AT5G48570 (FKBP-type peptidyl-prolyl cis-trans isomerase family protein): involved in, IMP PMID:19876748; IEA
- BBX18 (B-box zinc finger family protein): involved in, IMP PMID:23238922
- ER: acts upstream of or within, IMP PMID:26280413
- HSBP (heat shock factor binding protein): acts upstream of or within, IMP PMID:20388662 | involved in, IBA
- LARP1a (LA RNA-binding protein): acts upstream of or within, IEP PMID:24332370
- PIFI (post-illumination chlorophyll fluorescence increase): involved in, IMP PMID:17573537
- ROF1 (rotamase FKBP 1): involved in, IMP PMID:19366428; IEA
- WRKY25 (WRKY DNA-binding protein 25): acts upstream of or within, IMP PMID:21336597 | involved in, IBA
- WRKY26 (WRKY DNA-binding protein 26): acts upstream of or within, IMP PMID:21336597 | involved in, IBA
- WRKY33 (WRKY DNA-binding protein 33): acts upstream of or within, IMP PMID:21336597 | involved in, IBA
- XRN4 (exoribonuclease 4): acts upstream of or within, IEP PMID:24332370; IMP PMID:24332370
